Organism: Homo sapiens
Source: Enrichr library PFOCR Pathways 2023
Set type: genes read from a pathway figure of a published paper
Resource: https://pfocr.wikipathways.org/

Genes (11):
- SP3 (Sp3 transcription factor)
- PML (PML nuclear body scaffold)
- HEY1 (hes related family bHLH transcription factor with YRPW motif 1)
- PIN1 (peptidylprolyl cis/trans isomerase, NIMA-interacting 1)
- IRF7 (interferon regulatory factor 7)
- SSB (small RNA binding exonuclease protection factor La)
- ETS1 (ETS proto-oncogene 1, transcription factor)
- NFIB (nuclear factor I B)
- IRF3 (interferon regulatory factor 3)
- STAT3 (signal transducer and activator of transcription 3)
- XBP1 (X-box binding protein 1)

Gene list: PMC5397509 F1
Study: PMC5397509
